Organism: Homo sapiens
Source: Harmonizome dataset Sanger Dependency Map Cancer Cell Line Proteomics
Set type: cell line
Association: gene-cell line associations by differential expression of genes across cell lines
Measurement: protein expression by mass spectrometry

Higher abundance (98):
PRKAR1A, NPTX2, SIRT2, ARL2BP, SCGN, NOL3, RABIF, GNB1, GUK1, TSC2, INPPL1, CTSF, DUSP23, PCSK1N, MRPL20, ATP6V1H, FN3KRP, TUBB3, TP53BP1, ARHGEF7, ATP6V1A, SCUBE1, MYEF2, ARFGEF3, LRRC57,
CTBP1, HAX1, CPNE2, SCG3, PRKAR1B, MAPK13, COQ9, SCG2, PAM, LZIC, LRRC47, GDI1, MDP1, KPNB1, LOC100653005, CIRBP, KIFAP3, CHEK1, GPRIN1, ZNF292, RCC2, ZNF48, RTN3, CCAR2, NUDT14,
HEMK2, PARK7, TKFC, ALDH9A1, RHOT1, TUBB4B, DDI2, CHMP4C, CPE, DCTD, ARHGAP1, CST3, ACYP2, FTO, CMIP, SNX15, TRIQK, PRMT6, IRGQ, SH3GLB2, GRP, RUFY3, SCRIB, HRAS, NOVA1,
HMGN2, MAD2L2, SZRD1, COXFA4L3, ATP6V1B2, PHF2, PEG10, PRKRA, DCXR, GCA, COTL1, GNAO1, NFIB, TERF2IP, IGFBPL1, GIT1, CBX1, NENF, MAP2, HEBP2, GABARAPL2, HNRNPA0, ACYP1

Lower abundance (99):
- ABCC1 (ATP binding cassette subfamily C member 1 (ABCC1 blood group))
- ABCC4 (ATP binding cassette subfamily C member 4 (PEL blood group))
- ALDH16A1 (aldehyde dehydrogenase 16 family member A1)
- ALDH3A2 (aldehyde dehydrogenase 3 family member A2)
- ANXA2 (annexin A2)
- ARFGEF1 (ARF guanine nucleotide exchange factor 1)
- ARL8A (ARF like GTPase 8A)
- B4GALT1 (beta-1,4-galactosyltransferase 1)
- BAG2 (BAG cochaperone 2)
- BRMS1 (BRMS1 transcriptional repressor and anoikis regulator)
- BTAF1 (B-TFIID TATA-box binding protein associated factor 1)
- C1QBP (complement C1q binding protein)
- CCNY (cyclin Y)
- CD151 (CD151 molecule (Raph blood group))
- CTDP1 (CTD phosphatase 1)
- CTSC (cathepsin C)
- DDX21 (DExD-box helicase 21)
- DDX52 (DExD-box helicase 52)
- EFTUD2 (elongation factor Tu GTP binding domain containing 2)
- ELOF1 (elongation factor 1)
- ETFA (electron transfer flavoprotein subunit alpha)
- ETFB (electron transfer flavoprotein subunit beta)
- EXOSC2 (exosome component 2)
- EXOSC7 (exosome component 7)
- FANCI (FA complementation group I)
- FBL (fibrillarin rRNA 2'-O-methyltransferase)
- FBXL19 (F-box and leucine rich repeat protein 19)
- GLUD1 (glutamate dehydrogenase 1)
- GNB4 (G protein subunit beta 4)
- GNL3 (G protein nucleolar 3)
- GULP1 (GULP PTB domain containing engulfment adaptor 1)
- HCCS (holocytochrome c synthase)
- HM13 (histocompatibility minor 13)
- HMBOX1 (homeobox containing 1)
- HMGA1 (high mobility group AT-hook 1)
- IFI35 (interferon induced protein 35)
- IGF2BP2 (insulin like growth factor 2 mRNA binding protein 2)
- IGFBP6 (insulin like growth factor binding protein 6)
- ILK (integrin linked kinase)
- LAMB2 (laminin subunit beta 2)
- MAFK (MAF bZIP transcription factor K)
- MAGI3 (membrane associated guanylate kinase, WW and PDZ domain containing 3)
- MASTL (microtubule associated serine/threonine kinase like)
- METTL2B (methyltransferase 2B, tRNA N3-cytidine)
- MIR513A1 (microRNA 513a-1)
- MPG (N-methylpurine DNA glycosylase)
- MRPL3 (mitochondrial ribosomal protein L3)
- MRPS35 (mitochondrial ribosomal protein S35)
- MSN (moesin)
- MTR (5-methyltetrahydrofolate-homocysteine methyltransferase)
- MYO1B (myosin IB)
- NAALAD2 (N-acetylated alpha-linked acidic dipeptidase 2)
- NCOA2 (nuclear receptor coactivator 2)
- NEDD4L (NEDD4 like E3 ubiquitin protein ligase)
- NEXN (nexilin F-actin binding protein)
- NHSL3 (NHS like 3)
- NOP2 (NOP2 nucleolar protein)
- NOP58 (NOP58 ribonucleoprotein)
- NSA2 (NSA2 ribosome biogenesis factor)
- NUB1 (negative regulator of ubiquitin like proteins 1)
- PALS1 (protein associated with LIN7 1, MAGUK p55 family member)
- PDCD11 (programmed cell death 11)
- PDE3A (phosphodiesterase 3A)
- PER3 (period circadian regulator 3)
- PHF23 (PHD finger protein 23)
- PLCB2 (phospholipase C beta 2)
- PUS1 (pseudouridine synthase 1)
- PVR (PVR cell adhesion molecule)
- PYCARD (PYD and CARD domain containing)
- QKI (QKI, KH domain containing RNA binding)
- RAC2 (Rac family small GTPase 2)
- RANBP6 (RAN binding protein 6)
- RAVER2 (ribonucleoprotein, PTB binding 2)
- RPL18 (ribosomal protein L18)
- RPL27 (ribosomal protein L27)
- RPL6 (ribosomal protein L6)
- RPL7A (ribosomal protein L7a)
- RPN2 (ribophorin II)
- RRAS2 (RAS related 2)
- RSRC2 (arginine and serine rich coiled-coil 2)
- RSU1 (Ras suppressor protein 1)
- SLC1A5 (solute carrier family 1 member 5)
- SLC20A1 (solute carrier family 20 member 1)
- SLC35B2 (solute carrier family 35 member B2)
- SLC7A1 (solute carrier family 7 member 1)
- SLC9A6 (solute carrier family 9 member A6)
- SPECC1 (sperm antigen with calponin homology and coiled-coil domains 1)
- STARD3NL (STARD3 N-terminal like)
- TBL3 (transducin beta like 3)
- TRAP1 (TNF receptor associated protein 1)
- TSC22D4 (TSC22 domain family member 4)
- TSFM (Ts translation elongation factor, mitochondrial)
- UBE2F (ubiquitin conjugating enzyme E2 F (putative))
- URB1 (URB1 ribosome biogenesis factor)
- VPS13A (vacuolar protein sorting 13 homolog A)
- WDR36 (WD repeat domain 36)
- WDR43 (WD repeat domain 43)
- XYLT2 (xylosyltransferase 2)
- YBX3 (Y-box binding protein 3)

Gene list: LU-165
cell line derived from Small Cell Lung Carcinoma Metastasis (Cell Model Passports, SIDM00292)
Link: https://cellmodelpassports.sanger.ac.uk/passports/SIDM00292
